Organism: Homo sapiens
Source: miEAA, miRPathDB Reactome mature

microRNAs (8):
hsa-miR-224-5p, hsa-miR-138-5p, hsa-miR-212-3p, hsa-miR-30a-5p, hsa-miR-34c-5p, hsa-miR-34a-5p, hsa-miR-155-5p, hsa-miR-885-5p

microRNA set: Apoptotic cleavage of cell adhesion proteins
